Organism: Candida dubliniensis CD36
Source: Gene Ontology annotations
Aspect: molecular function
Evidence codes: IEA electronic annotation

Genes annotated directly (1):
- CD36_32890 (uncharacterized protein): enables, IEA

GO term: long-chain-alcohol oxidase activity
Catalysis of the reaction: 2 long-chain alcohol + O2 = 2 long-chain aldehyde + 2 H2O.
Identifier: GO:0046577
Synonyms: fatty alcohol oxidase activity; long-chain fatty alcohol oxidase activity
Parent terms: is a oxidoreductase activity, acting on the CH-OH group of donors, oxygen as acceptor
